Organism: Mus musculus (genes given as human orthologs)
Source: Harmonizome dataset Allen Brain Atlas Adult Mouse Brain Tissue Gene Expression Profiles
Set type: tissue
Association: gene-tissue associations by differential expression of gene across tissues
Measurement: gene expression by in situ hybridization

High expression (702):
PLAUR, CIDEC, JADE3, NEURL1B, ZNF648, ASH1L, SRPK1, PODN, GNPNAT1, ACTR1B, GMPR2, GPI, BIRC2, CSNK1G3, L3MBTL3, GPD2, NBEA, RGS3, MCM7, PSTPIP2, CNEP1R1, LPCAT3, UNCX, GPKOW, CRK,
CNOT6, EFHD2, LYAR, PTK2, MTA1, LRRIQ4, DNAH14, PTCRA, GLIS1, SYNGR1, IFITM5, POLA2, AHRR, SLC25A43, TNPO3, SLC10A7, SIGLEC10, GNL3, IRX6, RELL1, C1RL, EIF2AK3, DYNLL1, MYO9B, CDH26,
ZNF593, CFAP74, USP10, PDLIM1, SLC17A5, GXYLT2, EIF3E, C6orf141, LRRC56, DAPK3, GOSR1, KRT24, DDX25, POLR3H, ARL8B, WDR33, CCN1, DPY30, CASP7, GNG12, NUDCD3, NEIL3, FBXL16, COL5A1, ROS1,
ZP1, DUSP29, BNIP1, ZC3H14, ATP13A1, FAM110D, IL9R, FHIP1B, SH3GL3, PURB, TCTN3, ZNF560, OAZ3, SMG7, NR3C1, FANCD2OS, RALGAPA1, FERD3L, RBM39, SIRPA, POLR2J, TRAPPC3L, CLDN23, LRRC8B, LHFPL1,
LLGL2, CCDC138, RTF2, MDFIC, NAA20, TIMM21, GPR21, TAF9, POLR1H, SARS2, OVOS2P, DDX19A, HOXB3, HARBI1, TAOK1, SLC41A2, CHST6, ZNF652, NDEL1, CLEC4F, CAP1, RAB4B, ARFGAP3, GALNT9, CCKBR,
BBLN, NCALD, SORCS1, MDM4, PRRT3, TRPC4AP, MAP7D1, NFYB, ESRP1, LACTB, RBCK1, SLX4, ELF2, UBIAD1, TVP23B, ZBTB33, LARP1, AFG3L2, APBB1IP, ASRGL1, RPUSD1, HUS1B, MTX1, KNSTRN, RAB28,
KCNK4, FYB2, VPS26A, THOC1, ALDOA, BCL2L11, BMAL2, SSMEM1, IL12B, BAIAP2L2, MAPK8, TBCE, TXNDC15, ZNF800, CLDN9, FOXN2, EBAG9, DSN1, RAB5B, PIK3R5, IFRD2, PABPN1L, STRC, FEZF2, RPL19,
GPR143, TBC1D24, FARP1, PHF10, MAP3K5, NCR1, SAMD7, RBM26, GRAMD1B, GPR61, NOTUM, ATAD1, IER5, ALPK2, ZNF226, ENDOV, ACBD7, CD7, KLF5, NCKAP1, TET3, SLC30A7, SLC35F4, BMP8A, CIBAR1,
THBS4, DTWD1, ARHGAP1, LYSET, SH3GL2, ARHGAP25, RPS27A, PTRH2, KIAA1217, TLE4, ZNF236, WDR83, ENY2, GMEB1, SLC2A10, ADAM10, RNF103, MYL6, CDK5R2, F2RL1, GMPPB, TMBIM4, UEVLD, HNF1A, SNCB,
RAP1GDS1, ZNHIT2, CCDC169, SPRED2, MIOS, INTS13, NT5C, R3HDM2, LCN12, GRPEL2, ACSS3, B3GALT2, F7, YKT6, DNAJC8, RUBCN, OPN4, OXCT1, NFKBIZ, IL17RA, PRR15, AMBRA1, BIRC3, EPHB6, LRWD1,
UBXN2B, ELL2, CTPS2, WWTR1, MSTN, CREB3L4, CXCR4, ATG16L1, ARHGAP26, ASAP1, MED22, MED14, ATP6V1F, PFDN1, AFDN, API5, SUGCT, DDX54, MYL1, SSNA1, P4HA1, DDIAS, TFPT, ECD, MIEF1,
ABHD14B, EXTL1, FBRSL1, HEBP2, CDYL, RHBDF1, TWF2, SLC35F1, SETD4, DENND4A, ANKRA2, SSPN, ZKSCAN8, CAMK1G, TNNT3, MRPL55, GRM3, NPTX1, OSBPL10, LARP6, HS3ST2, SRR, SEMA3E, SETD3, SLC34A3,
CREB3, MCL1, BBIP1, PIBF1, NDST1, XKR7, MYL4, PHF21B, NRAS, PSMC3, LMBRD2, WHR1, SYNJ2, CYB5A, SLC1A5, APOB, RXFP1, LMO4, RNF130, SPIB, KLHDC3, SUN1, LRRC41, PIP5K1C, SSU72,
ZDHHC9, RARS2, THPO, APH1A, IRF6, FEM1A, ZNF428, NME4, CA5B, TMA7, AKIRIN1, DNASE2B, SEC22A, KCNMB4, AGER, LYSMD4, CD34, ZNF281, NR4A3, RPL7L1, B3GNT3, LIMCH1, STRBP, CHSY3, TMEM132A,
KEL, NAP1L3, CAMK1, POLR1D, UFL1, YIPF3, PRPF39, EGR2, KCTD17, SIRT7, RGS12, CENPH, TESMIN, RPRM, TAF5L, HM13, BNIP3, OTUB2, PPID, ARK2C, KCNK2, ATP2A2, KHDRBS3, PSMA5, TCEAL5,
ARC, FKBP8, EED, PCK2, BRAF, HERC4, CD8A, EHHADH, LYRM1, RSPH14, PPP1R3B, TENT2, IFT22, COX20, CTSG, ANG, CYTL1, DNAJC14, KAT14, PDE1A, CD207, BRD7, CNOT7, SNX5, CYB561A3,
SLC25A44, DLGAP4, IPMK, DUSP26, GADD45A, ANAPC7, RAB20, LIMA1, AMMECR1L, MMADHC, SERPINA1, CDKL5, TRIB1, TMEM138, ZC3H12B, HMGCR, GTPBP1, TIMM8B, PAWR, RAB19, RTN4RL2, ASCC3, EIF4E, TAF11, TBC1D19,
NUDT14, CRLF1, IGSF21, CEL, ENTREP2, LARP4B, HNRNPC, GYPC, QTMAN, MTMR7, ALOX12B, GRPR, POLR3C, SLC8A1, GPN1, OLA1, C8orf34, ADNP2, MET, HOXA5, CCDC39, PTX3, KLHDC2, MAMSTR, SLC25A21,
ZAR1, PTEN, MPHOSPH6, SLC30A4, GRINA, ADORA1, TMEM117, TIMM17B, CLEC16A, SMIM24, CAB39, ABCA8, ORC4, CABLES1, CASP6, RBM15B, C12orf57, CNNM4, SLC24A3, AGXT, PTK7, DPY19L1, MYCT1, POLR1C, RPA2,
FETUB, CLK3, THNSL2, SPC24, STK38, TANC2, LOC101928220, UBE2Q1, PIH1D1, SOAT2, ATF7, DKK3, SELENOK, HIC1, CCDC9, PLPP6, CAV2, TBX4, GNL2, AMPH, ZNF655, RYR2, CPOX, FLAD1, FANCG,
ZNF777, SLC71A1, SERP2, RAB26, ZDHHC2, TMEM50A, ZNF790, TMEM178A, HPRT1, PER2, MEIOC, DTX4, CACNB1, NIBAN1, CSRP3, GPR161, STK10, YME1L1, MAGEB5, CBY3, HSH2D, NDFIP2, DDX42, RPTN, RTN3,
CEP295, HCAR1, BKGD, ZNF169, PPEF1, DOK5, EIF3G, ARV1, TMEM121B, HERC2, ZSCAN5B, FADD, WASHC3, KIFAP3, PPP4R3B, ROR1, EPG5, UNC13A, SEC14L2, SLC38A5, SLC4A10, RFC1, SPHK2, KLK7, COL4A4,
HIRA, MAP3K21, JAZF1, MAPK14, ABCA3, EPB41L1, RFC5, ZNF282, CDKL4, PUM1, SNX12, HSD17B6, CCDC28A, SYTL2, ALG3, SCGB1A1, PCDHA5, RPP25L, RAB11FIP4, RP9, ORC6, FBXO9, ZNF667, JCAD, LINGO1,
SKAP2, STX1B, USP46, ETV5, RITA1, MTDH, FCHO2, TMEM98, GTF3C4, DYDC1, ACTR6, JAGN1, PLEKHG5, FAM174A, HAND1, KIF20A, DUSP9, DBT, FNDC3A, BTBD10, EPHA5, CLCN3, SLC25A14, OCRL, CYP7A1,
NPM2, FANCL, ZNF280B, STARD3, CDC50A, TAS1R2, MMP16, SCN4A, NSG2, HHIPL2, KLF9, SLC35B3, CYBA, SYNJ1, ORC5, GPAM, CSF3R, SPINK5, LAMC2, PER1, ITGB3, ASXL1, CCDC148, RCOR1, STOM,
ARL11, RAI14, BTBD8, ADGRG6, GPR35, PDAP1, KDM7A, FBXL18, MED10, IL17F, VIPR1, NSL1, HIF1AN, SLC9A2, OPN1SW, UVRAG, ERICH6, PCDHA7, SLC9A4, HK1, CHRND, GDF7, ZNF212, OLR1, MYSM1,
SNX15, SLC60A1, MATR3, RNF185, KCNV1, ARTN, PPIC, SLC52A2, CGGBP1, LRFN4, RNFT2, RDX, VOPP1, ADCK1, ECI1, SNCA, PLXNA2, PPP6R1, ARL4D, FERRY3, DNAJC28, PCF11, SLC44A3, ABCE1, CEP170B,
EHBP1, FUT9, SPRY1, PHF1, RECQL4, COLGALT2, EFR3A, TBR1, SFTPA1, LY6E, IGFN1, SRMS, AGBL1, HDAC4, SLAMF6, TMEM132C, TRIM59, KRI1, TATDN2, BYSL, CNRIP1, AP2S1, CKAP2, ACIN1, NPPC,
SFRP4, MRPL18

Low expression (769):
DERL3, OR52B2, RIC8B, LAMP2, CDK5R1, MBL2, TAS2R40, LRAT, ZBTB49, HES3, EPYC, KDF1, FFAR4, SDC4, LOC102723903, GNG7, PAX2, HAUS1, SEC24C, UBLCP1, EFEMP1, GLI1, COL8A2, BMP6, RASIP1,
POLE3, C5orf46, IL13RA1, HACL1, PTTG1IP, FBXO28, TCL1A, ANKDD1B, TRIM31, ITIH5, PDGFRL, CBLIF, MAPK6, TRIM68, CRYBA2, FBXW10, AP2A1, RBM27, EBP, SIX6, CMA1, SLC22A12, PDIK1L, MTM1, TSPAN8,
LYZ, IMPG2, BMPR1B, PARP12, ISLR, FGF18, OVCA2, KRCC1, C20orf141, TKT, SLC5A8, DSCC1, FARS2, SLC12A8, OR10C1, CAPN5, SLC35E1, SMU1, PAQR6, ADAT1, COL4A5, CAPN9, AHCY, TMEM53, ZSCAN10,
CMPK2, IL17RC, SPP1, SMTN, RAB3IL1, NLRP3, SPMAP2L, MBD4, MACROD1, KIRREL2, EXOC3L2, ANGPTL4, NFATC1, CYP1B1, CMTM8, SERPINH1, APOOL, NINL, PDCD2L, GTPBP10, H1-8, C1GALT1, TTPA, ZC3H11D, LONP2,
GLRA1, MSS51, PPP4C, RAB13, CFAP161, RFX3, KIAA0040, RPL12, PP2D1, TMEM185B, TMEM218, SLC7A6, C3orf52, CELA1, SERP1, KYAT1, TNIP3, CCL24, TRPM3, GP1BA, DPP6, LYSMD3, MROH6, SMG9, GOLPH3L,
PLP2, FBXO5, LGALS3, ZNF182, PABPC4, SERPING1, NANOS3, DHRS9, REPS1, FKBP9, RNF216, ALDH16A1, TAF15, WNT7A, KDM4B, IL36B, SLC25A18, PPY, PLCE1, TXNDC2, FAM184A, RTL3, POC1B, GLB1L, PLD5,
RIT1, ELOVL3, CCDC47, PPP2R5B, UNG, CACNA1C, REG1B, NUP93, OR51T1, LINGO4, CFAP263, HDAC11, EVI2B, EVA1A, FLT1, EZH1, TKTL1, MZT2A, PLD2, RPS26, ISYNA1, DYNLT2B, SRPRB, LRCH1, LRRC14B,
TNFSF13B, CEP63, HOOK3, SEPHS2, ZNRF4, LRRC20, ZNF263, OR1M1, PAPPA, ANO1, SLC30A10, TLN1, TMEM150B, AAMP, TIFAB, MRPL4, TCHP, FCGBP, SURF4, MUM1, NFAT5, TEX46, PPP2R1A, MXRA8, CUL7,
ZBTB5, PCOLCE2, LRRN2, ZNF687, RTL8C, MTSS1, SLC9A8, CFTR, SHKBP1, RHOC, TRNT1, MICALL2, SCN10A, MED8, CHD7, SMIM3, PDGFRB, CFD, CFH, FXYD4, MARCHF8, NIM1K, CHPT1, FAM20C, INCA1,
ITGB3BP, NAA80, GJB5, CTSS, CAPRIN2, NPFFR2, PTHLH, CD247, CACNA2D3, ZFHX3, BBC3, TSR2, EXOSC3, PCBD1, FEZ1, DSE, GSTCD, CP, CSNK2A1, TCP11X2, CPSF1, PKIG, TMCO1, ALS2CL, STYXL1,
ZFAND5, FAM221B, FRRS1, RAD51AP1, FAM89B, OR2AG1, SLC34A1, AUH, CCNO, MPST, SLC33A2, EIF6, TTF2, EBF3, ESS2, SPAG7, NDRG2, SLC35A3, CHAF1A, SLC39A2, ZNF276, AGMO, TSN, TXNRD3, NRIP2,
IGFBP7, ART4, RAD51, MEGF11, DNMT3L, IDUA, IER3IP1, MASP2, GBP2, UGT2B28, H2BC4, FZD1, HTR2B, MESD, SNAPC4, AHCYL2, LPAR6, PKD1L2, NAPEPLD, FAM90A1, TAS1R3, SFR1, DDX17, RIT2, DHRS13,
TRIM9, RUSF1, TREX1, ILF3, BTBD16, PIAS2, HDGF, GALM, MACROD2, TAFA5, CRAMP1, P4HB, LEO1, TST, TOR4A, NEK6, PACRGL, TIMP4, USP51, KLRG2, NODAL, GPR183, SLAMF7, GOLGB1, MAPKBP1,
HGH1, TLE5, CDR2, ELOVL4, CTNS, GARS1, PALB2, KCNQ1, ASB1, ADHFE1, EEF1D, TOR1B, ALDH1L1, LIPH, RPAIN, ENOX2, PNP, CACUL1, TSSK1B, SLC35F2, CHRM5, S1PR2, MRGPRG, DNAJC11, MIMS1,
OR4N5, HELB, RPRD1A, SALL4, KIAA2013, MS4A7, C6orf118, CHORDC1, ZNF358, GAS1, TRIM26, GNGT1, CD200, ARL6IP6, STK31, DHCR7, ENKUR, ZFAND2A, MMP9, MDGA1, BNC2, BCL2L1, GABRG1, DPY19L4, ERLIN1,
SLAIN1, MARK4, FBXO8, NAA30, MTHFD2, DNM1L, TCF7L1, NRG4, FASTKD3, MYOC, TMPRSS5, TNRC6A, PLEKHA8, ADD1, PIP5K1B, MRPS11, UPF1, NHP2, ST6GALNAC2, MCM4, TNFSF14, ERAS, ISG20, PEX3, PPL,
ITIH2, GKAP1, ATP1A4, TSPO, EIF5, C2, ARMH4, TTC36, SPATA22, HGS, TRIM2, WASF1, ISCU, RAD51D, PDIA6, MMP3, MAP7D3, P2RX6, SIGLEC8, UPK3B, STC1, SFTPC, ESCO2, CEP164, TOM1L1,
MAVS, CSDC2, ISL1, SOD3, BRIX1, LCA5L, C1orf174, MARCHF3, SVIP, KLHL34, FASTKD1, CKAP2L, MSANTD3, GALNT15, STON1, PRSS41, POPDC2, TRIAP1, SHROOM1, HVCN1, KBTBD3, SLC2A3, STK36, BLTP2, NXNL2,
CMKLR2, HOXC9, DECR1, ANXA2, FMN1, SLC38A10, SAMHD1, CCDC106, ROPN1L, ANO6, CSF2RA, SLC16A4, KLHL24, TMEM260, OR10V1, POU2AF2, FABP12, F2RL3, KCNH2, KCNIP1, DNAJC5B, DGAT1, TRPM5, CCDC177, MOSMO,
SMARCD3, COP1, TM9SF4, EPCIP, WDFY1, OSTC, KRT26, PI15, DGKA, SDCBP2, RAD9A, PCSK1N, ATP1A2, HAUS4, ADH7, CHD6, FAM151B, BANF1, MGP, REEP4, MARCHF10, COL13A1, ZIC5, AGFG2, GCM1,
LTBR, SGMS1, SLC44A4, ADAMDEC1, CCDC38, TMBIM1, NDUFB2, PAH, WBP4, BICRA, UTF1, INKA1, BBS2, ADGRE5, INCENP, GPRIN2, ZSCAN29, CIITA, FTCD, THOC3, REC8, ADI1, KLK10, CADM3, NDUFS3,
NFE2, PRCC, MAGED2, TAS2R60, TNS2, APPL2, FUT7, CFAP44, VARS1, GNMT, NHSL1, DHDDS, UBN2, DUSP28, TMCC3, ZNF467, H3C8, PPARGC1A, BEND3, CCNDBP1, ENAH, SYCP2, SYAP1, MRPS5, SOX13,
WBP1, RFC4, SLC23A3, FRS2, SBNO2, PRRC2C, CLPSL2, VIM, TASP1, NEFH, CREBZF, CHGA, RARRES2, CBX2, BCAN, MOK, MORN3, PRRX2, MAPK8IP2, FGFR1, CCND3, TCF19, MKNK1, ATP6V1E1, ZNF592,
MRRF, CHST7, FIBP, FHIP2A, DPF3, NALCN, ESR2, KRT36, RBL2, PCGF2, BRD10, PPP2R2C, CHRNA3, KRT34, SH2B2, ACYP2, ZNF217, MED28, MGME1, NT5C3A, GABRA6, MRPS18C, ZSWIM5, SLC26A11, DNAAF9,
ZNF251, ARHGAP21, TJP3, NDNF, ISL2, FBXL7, CD8B, FAM217B, HLX, HS6ST2, KNDC1, SCRN2, DDX5, AQP4, NHLRC3, LRP2BP, FBXL13, HEMGN, SETD7, PAPOLB, PROM2, WNT1, TEX261, STRA13, VSX1,
SLC8A3, RBAK, YPEL2, ARRDC5, BEX3, CCDC51, DYNLT1, POLR2B, RASSF9, MAGED1, ZBTB7B, HNF4G, COPG2, PRPSAP2, GPR37L1, CPTP, ARRB2, PKNOX1, FAM3B, GJA1, SRP72, AGXT2, CLU, HTT, BAMBI,
CD302, MARK3, HPCAL1, AVPI1, NUP98, MDH1, TMEM204, PRLR, TMEM145, SLC29A4, TROAP, TM2D2, SLC25A27, STX17, CCDC42, USP18, ANKRD33, PHB1, SH2D4A, CRLF2, UTP6, EDDM3B, REEP5, SHE, GTF2I,
C1QTNF3, SERINC5, STAB1, BPIFA3, SARDH, TAPBP, STX16, CYP2C9, OPLAH, VCL, C6orf136, HCK, UFC1, FBXL2, PPHLN1, NOTCH3, FABP5, RAB11FIP3, ATP1B2, TIRAP, KIF26B, LIPT2, CASQ2, RAB21, TTC39A,
ZNF205, RAD54B, UBR4, MIP, HIGD1A, MED12, YARS1, IGBP1, TIMM29, OSTM1, RASA1, TESPA1, PADI2, ACACA, DNAJC15, GRM6, FAM50A, RPS16, SLC28A2, RMDN2, NAALADL2, FKBP11, CLDN10, HDAC5, TMEM45A,
RPL7, IL1R1, FBXO43, LDLR, METRN, MITF, GLI2, CCDC158, ARL14EPL, NT5DC2, SPAG4, FIG4, ELMO1, TCAIM, SLC25A32, PCYT1A, DMGDH, TAAR6, IGFBP2, PPP4R1, SYK, MOB3B, PLPP4, ZNF275, OR51E1,
LOC100507656, MYD88, EPAS1, EFEMP2, DFFA, SPMAP1, CTRL, CYP2J2, NOS2, FAM163A, MMP2, PTER, RFX1, B3GNT2, DIPK1C, TRIM36, WDFY3, POFUT2, PGLYRP2

Gene list: Lateral visual area, layer 6a
